Organism: Rattus norvegicus
Source: miEAA, GO Annotations indirect mature

microRNAs (3):
- rno-miR-455-5p
- rno-miR-125a-3p
- rno-miR-125a-5p

microRNA set: steroid biosynthetic process (GO:0006694)
